# Purg (purine-rich element binding protein G)

Organism: Mus musculus
Source: DoRothEA, low-confidence levels D and E
Confidence scale: A (highest, curated) to E (lowest, predicted from motifs or co-expression)

Confidence E, positive mode of regulation (232):
Piwil4 Arhgap15 Cubn Arl10 Dnah3 Spata18 Ecm2 Rarg Fign Lpcat4 Zfp90 Snrpn Sgip1 Cyp27a1 Mxra8 Crmp1 Dtx3 Foxp2 Gdpd5 Gpr137c Zc4h2 Rgs11 Fam162b Hspa9 Tmod2
Lrrc4b Shroom1 Vash2 Fgfr1op2 Zfhx2 Trank1 Aspa Mcf2 Ebf3 Cibar1 Cdkl2 Adgrb3 Gpr162 Gpx8 Bzw2 Mgarp Clec2h Cpt1c Itga2b Mfsd11 Fndc11 Clip2 Psmg1 Cntn1 Nr2f1
Gdpd3 Txlnb Slc22a17 Cc2d2a Runx1t1 Cnpy4 Dnm3 Gpatch4 St3gal6 Gpsm1 Ttbk2 Tceal7 4930503L19Rik Cracd Clec2e Map3k12 Ntan1 Ccdc74a Pard6g Tmem121 Arap3 Col9a2 Prrt2 Clec2i Mex3b
Epor Tbx19 Plekhh2 Adamts10 Naalad2 Clec2d Acbd4 Arhgef6 Cluh Hmcn1 Abcg4 Gnl2 Slc35a1 Nxph3 Ypel4 Nyap1 Itga11 Robo3 Grk4 Ppm1m Akap19 Ctsf Tmem221 Ctsk Slc38a6
Tmem240 Spef2 Atf7 Proca1 Hoxb4 Dcbld1 Phyhipl Pnma8b Tlcd5 Plscr4 Atp6v1g2 Cmtm3 Olfml1 Clec11a Tsks Shox2 Slc17a7 Zfp704 Pabpc4l Hoxa2 D630003M21Rik Pagr1a Slit1 Tro BC049715
Gal3st4 Jam2 Aimp2 Tex15 Gxylt2 Naaladl1 Loxl3 Kcnd1 Abca8b Psme3 Krt222 Brsk1 Pcdh15 Adgrb2 Rhoj Isyna1 Frem1 Scn2b Cercam S100pbp Kif3c Lrrc17 Fam171a2 Gdf1 Psmd7
Cers1 Smo Glt8d2 Tnfrsf25 Spata6 Agpat4 Fam171b Utp4 Usp35 Sema6c Bend6 Mapk10 Ankrd13b Adam33 Dnaaf11 Igip Rcn3 Ppfia4 Clec4f Gabbr1 Fbxo17 Clec2g Slc16a4 Nrxn1 Pagr1b
Cdo1 N4bp2l1 Hoxb3 Qprt Pla2r1 Astn2 Dlg4 Cfap96 Cdh24 Pa2g4 Grin2d Zfp521 Rftn2 Gck Kif5a Stk32a Tmcc2 Ttll3 Tcf4 Fmo2 Rusc1 Tmem200b Atp1b2 Pogz Epb41l2
Prrt1 Gria1 Piezo2 Hvcn1 Ninl Scpep1 Plxnc1 Fam131b Fbxo39 Arhgef25 Hmgcll1 Slitrk5 Sox12 Cpeb1 Pianp Fcgrt Gab1 Myoz3 Cabyr Slc9a9 Irf4 Zfp78 Palm Popdc3 Fxyd2
Ltbp3 Kcnt2 Jph4 Gpr26 Wfikkn2 Ctdspl Cytl1
